CENPB (centromere protein B)
Homo sapiens, ChEA3 tissue library, innate immunity

Content: genes co-expressed with the factor in samples of this tissue

Co-expressed genes (300):
MBD3 STUB1 ZNF205 TMEM203 CLTB HOMER3 NELFB RABL6 FAM50A ABHD17A SART1 HRAS NENF SLC66A2 CDC34 MAP2K2 BAX ARFGAP1 EVA1B ENKD1 AP2S1 PWWP2B CLTA GNB2 FKBP8
TMEM265 VPS18 ZNF629 TMEM250 PRSS36 CST3 EMC10 C8orf58 TFPT PTDSS2 IER5L CYBA TMUB1 GADD45GIP1 C1QA DPP7 CEMP1 BCL7C KIAA2013 CCDC61 ZNF768 ZFPM1 MZT2B ZFYVE19 ZNF428
RENBP SLC2A8 MRPL41 DAPK3 BRI3 C11orf68 TMEM259 BRMS1 CTD-2192J16.22 XAB2 ABHD12 ZNF579 PPP4C TUSC2 AGAP3 WASH6P NPC2 STK32C CPTP CTDNEP1 ARL6IP4 RP11-178C3.1 STK11 TPGS1 MCRIP2
DNASE1L2 SNF8 SSBP4 LEMD2 RP13-512J5.1 CISD3 PKN1 RNPEPL1 HDAC11 B3GALT6 ZNF358 PDXK CFAP410 CTU1 PPP1R12C SGTA CD151 RNASE1 CAPNS1 RBM42 VEGFB SERPINB6 PPP6R2 CCNQ CD2BP2
VPS4A B3GAT3 CLEC3B GPX1 CLEC11A RGS10 ANAPC2 PGP LMNA GNPTG PPP1R37 NFKBIL1 EPN1 KLHL22 POLR2L SAT2 GAS2L1 SLC66A1 RFNG RCN3 AURKAIP1 FAAP20 FO538757.1 RP3-336K20__B.2 LYL1
SCAF1 GS1-393G12.13 DDRGK1 LAGE3 PRADC1 WASH3P LRFN4 GFER EDF1 MXD4 ASPSCR1 TCAP E4F1 RP9P ARHGAP4 RP11-710M11.1 TSR3 DUSP23 HTRA1 SIRT6 ZGLP1 SLC5A10 LMAN2 BAD ANKDD1A
RP11-434D12.1 RASA4B MCRIP1 MSRB2 VAMP8 PHF23 SERF2 TRIP6 STARD10 SDF4 BGLAP VKORC1 COPRS DGAT1 AMDHD2 RAB32 NOXA1 GIPC1 AC104534.3 DNAJC5 LGALS1 PARVB PHETA1 DNLZ CORT
MAP1S TPRG1L TRAPPC1 FBXL15 HDAC10 S100A6 EGLN2 PTOV1 SNRNP70 TM2D2 SNORC CCDC85B RALY PPAN BTBD6 TMEM79 CFD CTD-2510F5.6 MIER2 S100A4 FNDC10 LYPLA2 CST6 BIN1 UBAC1
CCDC152 OGFOD3 EML3 PGAP3 CCDC124 RGL2 STARD3 KREMEN2 FASTK ALYREF RNASEK-C17orf49 ENTR1 NDUFS6 SNX8 IGFLR1 RASAL1 TRMU ZACN BRICD5 TCF25 DUS1L TRPC2 MAP7D1 IGSF22 PLCB3
SCX DOK1 LZTS2 RP11-81A22.5 CHST13 MAD1L1 CD63 EXOC3 WASHC1 NDUFB11 PIGQ CTSZ GUK1 AP003419.11 P2RY11 CUEDC1 ENG RILP GSTO1 ZNF837 DRAP1 TSPAN4 CCDC137 GABARAP SLC8B1
CLN6 ITPK1 GRN AP5Z1 SAMD11 RPUSD1 MIB2 SURF1 TRPM2 RFXANK MRPL20 RP4-583P15.15 UBXN11 SPI1 ARPC4 ZNF787 SERTAD1 IFI27L2 SORBS3 MAP3K11 MRPL23 UBE2M WIPI2 CHMP1A ZNF219
OR2AT1P NDUFA13 NOP53 FAM20C CNRIP1 FLYWCH2 RP11-435I10.4 TPD52L2 PLA2G15 NUDT14 SCAMP4 TFEB CHCHD10 CAPN10 MVD PITHD1 FXYD5 TWF2 ZNF524 ELMO3 METRNL DAGLB PQBP1 IFITM10 HSPB1
